Set: PMC10854713__F3
Species: Homo sapiens
Database: Harmonizome dataset PFOCR Pathway Figure Associations 2024
Description: Phosphorylation regulates EMT and other functions of CRC cells (Pathway Figure Optical Character Recognition, )
Study: PMC10854713
Link: https://pfocr.wikipathways.org/figures/PMC10854713__F3.html
Set type: pathway
Association: protein-pathway associations extracted from figures in published literature
Measurement: association by literature curation

Genes (19):
- APC (APC regulator of Wnt signaling pathway)
- BCKDK (branched chain keto acid dehydrogenase kinase)
- CTNNB1 (catenin beta 1)
- E2F1 (E2F transcription factor 1)
- FGFR4 (fibroblast growth factor receptor 4)
- GOLPH3 (golgi phosphoprotein 3)
- ITGA7 (integrin subunit alpha 7)
- JAK2 (Janus kinase 2)
- LHPP (phospholysine phosphohistidine inorganic pyrophosphate phosphatase)
- NR3C2 (nuclear receptor subfamily 3 group C member 2)
- PPDPF (pancreatic progenitor cell differentiation and proliferation factor)
- PTEN (phosphatase and tensin homolog)
- SMAD3 (SMAD family member 3)
- SPHK1 (sphingosine kinase 1)
- SRC (SRC proto-oncogene, non-receptor tyrosine kinase)
- STAT2 (signal transducer and activator of transcription 2)
- STAT3 (signal transducer and activator of transcription 3)
- TNIK (TRAF2 and NCK interacting kinase)
- UBXN2A (UBX domain protein 2A)
